Myeloid cell, Breast, Breast Cancer
Mus musculus, CellMarker 2.0

Cell Ontology: CL:0000763
Papers: Inhibition of Hedgehog signaling reprograms the dysfunctional immune microenvironment in breast cancer. Oncoimmunology 2019 (PMID 30723576) | Single-cell profiling guided combinatorial immunotherapy for fast-evolving CDK4/6 inhibitor-resistant HER2-positive breast cancer. Nature communications 2019 (PMID 31444334) | STING agonist promotes CAR T cell trafficking and persistence in breast cancer. The Journal of experimental medicine 2021 (PMID 33382402) | PI3Kα inhibitor CYH33 triggers antitumor immunity in murine breast cancer by activating CD8 + T cells and promoting fatty acid metabolism. Journal for immunotherapy of cancer 2021 (PMID 34373258)
Tissue: Breast
Condition: Breast Cancer

Marker genes (5):
- Cx3cr1 (C-X3-C motif chemokine receptor 1): experiment (PMID 31444334)
- Ly6g (lymphocyte antigen 6 family member G): experiment (PMID 31444334)
- Itgam (integrin alpha M): experiment (PMID 34373258); review (PMID 33382402)
- Ly6c1 (lymphocyte antigen 6 family member C1): experiment (PMID 31444334)
- Itgax (integrin alpha X): review (PMID 33382402)
